GO term: orexigenic neuropeptide QRFP receptor binding
Species: Sus scrofa
Database: Gene Ontology annotations
Description: Binding to an orexigenic neuropeptide QRFP receptor.
Identifier: GO:0031854
Parent terms: is a neuropeptide receptor binding
Aspect: molecular function
Evidence codes: IBA biological aspect of ancestor; IEA electronic annotation

Genes annotated directly (1):
- QRFP (pyroglutamylated RFamide peptide): enables, IEA; IBA
